# autophagosome maturation

Organism: Caenorhabditis elegans
Source: Gene Ontology annotations
Aspect: biological process
Evidence codes: IBA biological aspect of ancestor

Removal of PI3P and Atg8/LC3 after the closure of the phagophore and before the fusion with the endosome/lysosome (e.g. mammals and insects) or vacuole (yeast), and that very likely destabilizes other Atg proteins and thus enables their efficient dissociation and recycling.

Genes annotated directly: involved in, IBA (8):
cdc-48.1, cdc-48.2, lgg-1, lgg-2, lgg-3, snx-14, vps-39, ZC247.1

Further genes annotated to more specific terms (1):
epg-8

Identifier: GO:0097352
Synonyms: autophagic vacuole fusion; autophagic vacuole maturation
Parent terms: is a protein-containing complex disassembly; part of macroautophagy
Child terms with annotated genes: autophagosome membrane docking (1)
